Set: PMC3419070-1471-2121-13-15-S2.xls-Sheet1-Centromere Kinetochore Proteins NOT Annotated In GO NR4A2
Species: Homo sapiens
Database: Enrichr library Rummagene transcription factors
Study: PMC3419070
Set type: gene sets mined from supplementary tables of open-access papers
Resource: https://rummagene.com/

Genes (69):
ACTR1A, AJUBA, ANAPC1, ANAPC10, ANAPC16, ATRX, BMI1, BRCA1, CDC16, CDC20, CDC27, CFDP1, CHD1, COMMD3-BMI1, DDB1, DIAPH3, DVL2, EP300, FBXO28, GPATCH11, HDAC1, HDAC2, KANSL1, KAT8, MAD2L1BP,
MAPK1, MAPK3, MAPRE1, MBD1, MBD2, MEAF6, MECP2, MOB1B, NCAPG, NCAPG2, NCAPH, NCAPH2, NUDC, NUDCD2, NUDCD3, ORC6, PARP1, PARP2, PEBP1, PHF2, PHF6, PPP2R1B, PPP2R5B, PPP2R5D, PPP2R5E,
PRP4K, PSRC1, RAE1, RANBP2, RASSF2, RNF8, SMC2, SMC4, SMURF2, SPOUT1, SSRP1, SUMO2, SUPT16H, TOP2A, TRIP13, TTK, TUBGCP2, ZNF276, ZNF397
